DGIdb Drug Targets 2026
Organism: Homo sapiens
Source: Harmonizome
Sets of proteins targeted by drugs by data aggregation

## [NPHE1]N/OFQ-(1-13)-NH2
Genes: OPRL1

## ALOE-EMODIN
Genes: EPHX2, EGFR, ESR1, NFE2L2

## AFATINIB DIMALEATE
Genes: ERBB4, ERBB2, EGFR

## MINODRONIC ACID
Genes: FDPS, GGPS1

## [3H]HU-243
Genes: CNR2

## PHENETHYL ISOCYANATE
Genes: CYP2E1

## EXAMPLE 2 [WO2013054185]
Genes: ENPP2

## LASMIDITAN
Genes: HTR1F

## MITOMYCIN C ANALOG KW-2149
Genes: TNF

## SA-57
Genes: MGLL, FAAH

## PRASUGREL HYDROCHLORIDE
Genes: P2RY12

## MK 1903
Genes: HCAR2

## XL844
Genes: CHEK2, CHEK1

## EPLIVANSERIN FUMARATE
Genes: HTR2C, HTR2A

## COMPOUND 51 [CROSIGNANI ET AL., 2011]
Genes: CYP2C8, PTGDR2, CYP2C9, CYP2C19

## METHYLMALONIC ACID
A dicarboxylic acid that is malonic acid in which one of the methylene hydrogens is substituted by a methyl group. (Chemical Entities of Biological Interest Ontology, CHEBI_30860)
Genes: SUCNR1, KDM4A, EHMT2

## GALANIN(2-11)
Genes: GALR3, GALR1, GALR2

## MSX-122
Genes: CXCR4

## DIETHYLSTILBESTROL DIPHOSPHATE
Genes: ESR2, ESR1

## [125I]PRRP31
Genes: PRLHR

## PWT2-N/OFQ
Genes: OPRL1

## TYRPHOSTIN AG 879
Genes: ERBB2

## PENTAZOCINE
A benzazocine that has formula C19H27NO. (Chemical Entities of Biological Interest Ontology, CHEBI_7982)
Genes: SIGMAR1, OPRK1, OPRM1, OPRD1

## CER-002
Genes: PPARD

## AUTOLOGOUS ANTI-BCMA-CAR-4-1BB-CD3ZETA-EXPRESSING T-CELLS C-CAR088
Genes: TNFRSF17

## [NLEU13,GLU14]MOTILIN (HUMAN)
Genes: MLNR

## MORAB-066
Genes: F3

## NALDEMEDINE
Genes: CYP3A5, OPN4, OPRM1, OPRD1

## [ALA1,3,11,15]ET-1
Genes: EDNRB

## ABBV-318
Genes: SCN10A, SCN9A

